Organism: Mus musculus
Source: MSigDB 2026.2.Mm, Mammalian Phenotype Ontology

Members (5):
Bmper, Gli3, Gsk3a, Itgb1bp1, Sh3pxd2b

Set: MP_WIDE_METOPIC_SUTURE
an abnormally increased width of the metopic suture for age-related norms
Exact source: MP:0030431
